Organism: Homo sapiens
Source: Harmonizome dataset TargetScan Predicted Nonconserved microRNA Targets
Set type: microRNA
Association: target gene-microRNA associations predicted using nonconserved miRNA seed sequences
Measurement: association by computational motif search

Genes (459):
PHC1 SLC5A12 CNDP1 EMX2 GTF2I COL6A5 RNASE7 HDHD3 LRRIQ3 SERTAD4 HNRNPA1L2 PDCD2 ZNF596 CSF3 NCSTN PWWP3B SORBS1 MRTO4 FLCN ANK3 MLX CGN TMX3 GFOD2 TLCD2
SIGMAR1 SCTR ZNF805 TAF8 SLC35G5 IL33 PRRG3 CIMIP2A SLC35G3 AKAP10 RFC5 MMP15 CCL16 ITGA4 AGPAT3 FBXW8 EVI2A KRR1 CCDC50 GAL3ST4 FAM120AOS RPA2 SMC1A UFD1 TBC1D22A
NR5A1 LINC02915 MOB1B SLC15A2 NLRP4 ABCC9 MTNAP1 NUMB RNF180 FOXH1 MAN2B2 PATE1 LARGE1 ACTR1A SAA2-SAA4 ZNF285 LAPTM5 NTRK2 DFFA ZNF701 DNMT3B CD274 AQP10 SLC19A4P HSBP1
DCAF17 BEST2 GFAP FCRL1 DPYD PALD1 DOK6 RIBC1 ATG7 SLC2A4 BRMS1L LMLN FSHR STRIP1 KTI12 ZNF771 SLC35G6 PLEKHA7 DCAKD IRAK1 DOLPP1 QPCTL SAA4 ZFP90 FCGR2B
NUDT18 PTBP1 FBXO36 CELF1 LRRTM2 PLEKHG7 NR2F6 TCF15 RASL10A PARD6G ZBP1 SLC11A1 NTM OGT PRR3 SERTAD3 TLE3 SLC45A4 MYL10 RNF144A TMEM169 SLC13A3 PALM3 NHLRC4 C22orf46P
CFAP73 AFAP1 CDK2 NUP50 BACE1 C15orf62 LCE2D LRCH1 TAPBP MCMDC2 LRP4 SFXN3 MED19 ATP4A CDC42BPA APOA5 FAM219B ISLR IGDCC3 SERINC1 PCDH12 DNAJC8 SFTPA2 SVEP1 MAN1A2
ATP1B2 CYBC1 RFX1 SHC1 SEPTIN8 CHMP2B ZNF202 LMX1A GLT1D1 ITIH6 UFM1 SH2D4A SFTPA1 PHLDB1 CASKIN2 ITPRIP MYO1E KRT4 ZNF589 VEGFA GABARAPL1 ZNF689 GFI1B CEACAM4 PTPMT1
FAM167A TRIM26 ADGRG1 GSG1L KRABD5 TUSC3 GZMM C6orf89 TMOD1 MYCL VENTX SMCO1 RASL12 CDC42EP1 CEACAM3 GNAT1 LBH DND1 SLC32A1 PRMT2 HCN2 NIPAL4 SHLD2 MTFR1 CDH6
KCNG3 FGD1 CD177 CRHR2 MPPED2 ATP2B3 ABCB5 PNMA5 XCR1 AGBL4 ANKRD54 ATP2C2 REEP2 ZNF154 AGFG2 SOX1 IL15RA DNAJC7 ARHGAP30 TVP23A WDR81 GPR35 LEFTY2 FOXN4 CD276
PAIP2B C6orf47 ICA1L SP6 SLA THSD4 INF2 COL11A1 PDCL SLFNL1 SPTBN2 DCAF1 SLC35C1 UCK2 ABCG4 PLPP3 MAP3K7 GOLGA3 SIRT2 EP400 LGSN TAFA2 MALL ARPC1A CCN4
CHRM1 SYNPO2 CARHSP1 PROK1 SCARA5 RPL3L WDR55 ELOF1 SYP LGR6 DPP10 ACTMAP PEX26 SLC25A11 MON2 RPS23 HNRNPK CANT1 ULK3 CGREF1 CDK16 NXPH1 PRAMEF19 C10orf67 SLC6A15
SS18L2 CLDN19 SYMPK RBM27 PRAMEF14 MNT ARHGAP29 MYO3B NAALADL1 EIF2AK2 LOC391003 IL6R MRPL30 COX6B2 DKC1 OPN4 ZNF491 LPIN3 CLEC5A TCIM SAXO6 LHX6 LOC400736 RPP30 ENC1
GPC1 RBP1 SIRT3 KLHDC7B KREMEN1 ERLIN2 LIMD2 NFX1 PRUNE2 DPYSL4 LPCAT1 SPATA31E1 LBR DENND3 ANXA11 MRE11 ACE STK40 OR2C3 SMPD3 KNCN KRTAP20-3 BBS1 ANKS1B NT5M
PRAMEF1 CAVIN2 PPIL2 CDK9 KCTD15 C15orf40 CASP8 CD3G URGCP PCBD2 AMBRA1 TRIQK SERP1 CYP4F3 ADGRF1 EDEM1 SLC60A1 VSIG1 CAMLG RTN4RL1 LSG1 FCAR DCTN5 ZNF275 XKR7
PCDHB16 TM4SF20 MMP25 SLC35E1 VPS13B PSTPIP2 PTCD1 MOB3B DBR1 BRIP1 BLOC1S3 EFHC1 P2RY2 TRH SLC12A8 IL13 CRCP CCR7 ZNF746 PFKFB3 IL1RAP ATP5MF-PTCD1 MTMR14 DUS2 NAV3
ZNF69 NDUFV3 COL26A1 DDHD2 LURAP1 RNGTT ARSD ASB16-AS1 NREP ZNF595 GCNA SCARF1 KRI1 KLK7 ASGR2 DAND5 CACNA2D2 TMT1A SYTL5 THEM4 NCKAP5 KLHL25 HSD3B7 C10orf55 DRAM1
RSPO1 MED17 ZNF480 RUMY1 STRBP BLOC1S2 SUMF2 EXOSC6 RBM19 ZNF850 ZNF90 SIGLEC11 SLC68A1 ACBD7 NPHS1 ZNF280B CCDC8 LINC02908 GAS2 CXCR1 ATP1B1 MRPL49 DPH3 SSTR5 RPL37
NUSAP1 CDK18 MCPH1 FARP1 ANKRD49 MROH1 EXOC7 FMO3 TNFRSF9 DTX3L GPRIN2 MESD BLOC1S4 ZBTB3 SLC5A5 TMEM53 PLGLB2 PLGLB1 ADAMTS4 UGDH ACKR2 ORC1 CASD1 CCPG1 DNALI1
BCORL1 PPDPFL ARL4C DCAF4L2 MARCHF5 SDHAF1 PIWIL3 TSPAN31 MED22

Gene set: hsa-miR-339-5p
Link: http://www.targetscan.org/cgi-bin/targetscan/vert_70/targetscan.cgi?mirg=hsa-miR-339-5p
